20035825-TableS4a
Homo sapiens, Harmonizome dataset GeneSigDB Published Gene Signatures

Study: PMID:20035825
Link: http://genesigdb.org/genesigdb/signaturedetail.jsp?signatureId=20035825-TableS4a
Set type: PubMedID
Association: gene-PubMedID associations by PubMedID of publication reporting gene signature
Measurement: association by data aggregation

Genes (18):
ANXA7, ARHGAP24, ATP2A2, DDX25, DDX3Y, EIF2S3, EPAS1, HRC, MYH4, MYH6, MYH8, MYL7, NR1I3, TCAP, TNNT2, TRIM55, TTN, UTY
